GO term: UTP-C complex
Species: Danio rerio
Database: Gene Ontology annotations
Description: A protein complex that forms a subcomplex of the 90S preribosome. In S. cerevisiae, it is composed of Rrp7p, Utp22p, Ckb1p, Cka1p, Ckb2p and Cka2p.
Identifier: GO:0034456
Synonyms: Rrp7p-containing subcomplex of 90S preribosome
Parent terms: is a nuclear protein-containing complex; part of nucleolus; part of 90S preribosome
Aspect: cellular component
Evidence codes: IBA biological aspect of ancestor

Genes annotated directly (1):
- nol6 (nucleolar protein 6 (RNA-associated)): part of, IBA
